# dopamine beta-hydroxylase deficiency

Organism: Danio rerio
Source: Alliance of Genome Resources disease annotations
Evidence codes: IEA electronic annotation

An inherited metabolic disorder characterized by decreased beta-hydroxylation of dopamine in nerves resulting in impaired autonomic noradrenergic neurotransmission and clinical features including severely decreased norepinephrine levels, orthostatic hypotension, ptosis, nasal stuffiness, and delayed eye opening that has material basis in autosomal recessive inheritance of homozygous or compound heterozygous mutation in the dopamine beta-hydroxylase gene (DBH) on chromosome 9q34.

Associated genes (4):
- dbh (dopamine beta-hydroxylase (dopamine beta-monooxygenase)): implicated via orthology, IEA based on DBH (Hsa), Dbh (Mmu)
- hspa5 (heat shock protein family A (Hsp70) member 5): implicated via orthology, IEA based on HSPA5 (Hsa)
- slc6a2 (solute carrier family 6 member 2): implicated via orthology, IEA based on dat-1 (Cel)
- slc6a3 (solute carrier family 6 member 3): implicated via orthology, IEA based on dat-1 (Cel)

Identifier: DOID:0090145
Synonyms: congenital dopamine beta hydroxylase deficiency; dopamine b-hydroxylase; noradrenaline deficiency; norepinephrine deficiency; orthostatic hypotension 1; ORTHYP1
Parent terms: is a inherited metabolic disorder; is a Orthostatic Hypotension
